# GO0001946 lymphangiogenesis

Organism: Mus musculus
Source: miEAA, miRWalk GO mature

microRNAs (5):
mmu-miR-124-3p, mmu-miR-181a-5p, mmu-miR-370-3p, mmu-miR-455-3p, mmu-miR-503-5p
